# glycine biosynthetic process

Organism: Bos taurus
Source: Gene Ontology annotations
Aspect: biological process
Evidence codes: IBA biological aspect of ancestor; IDA direct assay; IEA electronic annotation

The chemical reactions and pathways resulting in the formation of glycine, aminoethanoic acid.

Genes annotated directly (5):
- SHMT2 (serine hydroxymethyltransferase 2): involved in, IEA; IBA
- GCAT (glycine C-acetyltransferase): involved in, IDA PMID:3536927
- SHMT1 (serine hydroxymethyltransferase 1): involved in, IEA; IBA
- THA1 (threonine aldolase 1): involved in, IBA
- AGXT2 (alanine--glyoxylate aminotransferase 2): involved in, IEA

Identifier: GO:0006545
Synonyms: glycine anabolism; glycine biosynthesis; glycine formation; glycine synthesis
Parent terms: is a glycine metabolic process; is a serine family amino acid biosynthetic process; is a proteinogenic amino acid biosynthetic process
